Gene list: Townes-Brocks syndrome
Species: Homo sapiens
Database: Enrichr library Rare Diseases AutoRIF Gene Lists
Set type: genes associated with a disease
Resource: https://amp.pharm.mssm.edu/geneshot/

Genes (47):
ATOH1 SALL1 RHD DKK1 UBE2I PKHD1 SHH CBX1 SALL4 SSB CIC EYA1 POMC WT1 TBX5 CTNNB1 OTX2 SMARCD3 NANOG SRI PAX8 PDGFC BMP4 SOX2 PKD2
HMOX1 FOXD1 GALE CCP110 SIX1 GDNF SHOX2 GLI3 NPPA SALL3 FGF4 HNF1B SIX2 F2 PTER CEP97 HAND1 DACT1 UBA2 SALL2 PAX2 SUMO1
